Organism: Homo sapiens
Source: miEAA, miRTarBase mature

microRNAs (9):
hsa-miR-636, hsa-miR-218-5p, hsa-miR-329-3p, hsa-miR-186-3p, hsa-miR-2113, hsa-miR-3121-5p, hsa-miR-6507-3p, hsa-miR-362-3p, hsa-miR-8064

microRNA set: WDR66
